Regulator: PROX1 (prospero homeobox 1)
Species: Homo sapiens
Database: RegNetwork

Targets (20):
- AKT2 (AKT serine/threonine kinase 2)
- CCNE1 (cyclin E1)
- CDKN1B (cyclin dependent kinase inhibitor 1B)
- CDKN1C (cyclin dependent kinase inhibitor 1C)
- CREBBP (CREB binding lysine acetyltransferase)
- CYP7A1 (cytochrome P450 family 7 subfamily A member 1)
- EP300 (EP300 lysine acetyltransferase)
- ESRRA (estrogen related receptor alpha)
- ESRRG (estrogen related receptor gamma)
- HNF4A (hepatocyte nuclear factor 4 alpha)
- IFNG (interferon gamma)
- NR1I2 (nuclear receptor subfamily 1 group I member 2)
- NR3C2 (nuclear receptor subfamily 3 group C member 2)
- NR5A1 (nuclear receptor subfamily 5 group A member 1)
- NR5A2 (nuclear receptor subfamily 5 group A member 2)
- PPARD (peroxisome proliferator activated receptor delta)
- RGS4 (regulator of G protein signaling 4)
- RORA (RAR related orphan receptor A)
- SIX3 (SIX homeobox 3)
- TWIST1 (twist family bHLH transcription factor 1)
